Set: Agenesis of corpus callosum
Species: Homo sapiens
Database: Enrichr library DisGeNET
Set type: genes associated with a disease
Resource: https://www.disgenet.org

Genes (316):
ABAT, ACACA, ACACB, ACTB, ADNP, AGT, AKT1, AKT3, ALCAM, ALDH18A1, ALOX15B, ALX3, ALX4, AMER1, AMT, ANKLE2, APC, AQP1, AQP3, AQP5, ARID1B, ARMC5, ARNT2, ARX, ASPM,
ASXL1, ATM, B3GALNT2, B3GAT1, B3GLCT, B4GAT1, BARD1, BCL2A1, BECN1, BMS1, BORCS5, BRCA1, BUB1B, C12orf57, CAD, CCND1, CD14, CDK10, CDK2, CDK5, CDK5RAP2, CDK6, CDKN1B, CDKN2A, CDON,
CENPF, CEP135, CEP152, CEP63, CGA, CIT, COL4A1, CORO7, CPAP, CPT2, CREBBP, CRPPA, CTNNB1, CTTN, CXCR4, CYP11A1, CYP2B6, CYP2C19, DAG1, DAPK1, DCC, DCUN1D1, DCX, DHCR24, DICER1,
DIS3L2, DISC1, EGFR, EIF1, EIF4EBP1, EML1, EN1, ENG, ENOPH1, EP300, EPG5, EPGN, ERBB2, ERCC1, ERCC6, ESR1, ESRRA, ETV6, FABP7, FGFR1, FGFR2, FGFR3, FH, FIG4, FKRP,
FKTN, FLVCR2, FOLH1, FOS, FOSB, FOXG1, GABRD, GAS5, GCSH, GDF1, GFAP, GLDC, GLI3, GPC3, GPC4, GSTP1, HCCS, HDC, HESX1, HIBCH, HNRNPU, HRH3, HSPA9, HTC2, HYLS1,
IFNB1, IGBP1, IGF1R, IGF2, IL13, INHA, ITGAV, JAG1, JUN, JUNB, JUND, KAT6B, KCNAB2, KCTD11, KDM6A, KIAA0753, KIF14, KIF7, KIT, KNL1, KRAS, KREMEN1, KRT15, L1CAM, LARGE1,
LILRB1, LIN28A, LONP1, LRP2, LY96, MALAT1, MAPK8, MARCKS, MC2R, MCPH1, MED12, MEN1, MET, MFSD2A, MGMT, MID1, MIR1202, MIR1275, MIR139, MIR150, MIR17HG, MIR184, MIR195, MIR21, MIR210,
MIR214, MIR335, MIR34A, MIR483, MIR497, MIR503, MIR511, MIRLET7D, MKS1, MMP9, MMRN1, MRAP2, MRC1, MRPS16, MTOR, MYB, MYB-AS1, MYBL1, NARS2, NDE1, NDUFB11, NECTIN1, NFIA, NFIB, NFIX,
NOTCH1, NR3C1, NR5A1, NUMA1, OFD1, OTX2, PA2G4, PCLAF, PDE11A, PDHA1, PGR, PHC1, PHGDH, PIEZO2, PIGN, PIK3CA, PIK3CB, PIK3CD, PIK3CG, PIM1, POMC, POMGNT1, POMGNT2, POMK, POMT1,
POMT2, PORCN, PPARG, PPM1D, PRDM16, PRINS, PRKACA, PRKAR1A, PROKR2, PROM1, PRPF31, PRRX1, PTCH1, PTDSS1, PTTG1, PYCR1, PYCR2, RAB3GAP1, RASSF1, RECQL4, RERE, RFX3, RNU4ATAC, RPGRIP1L, RRM1,
RUNX3, RXYLT1, SASS6, SBSN, SCARNA22, SCARNA4, SDHD, SF1, SFN, SIN3A, SIX3, SIX6, SKI, SKP2, SLC12A6, SLC12A7, SLC25A1, SLC25A19, SMAD4, SMARCA2, SMO, SNORA21, SNORA51, SOAT1, SOX10,
SOX2, SOX3, SOX4, SPECC1L, SPEN, SPG11, SPHK1, SPP1, SRR, STAT3, STIL, TAF13, TARBP2, TBX1, TCF21, TERT, TFAP2C, TLR4, TMEM67, TOP2A, TP53, TUBA1A, TUBB2B, TUBB3, TYMS,
ULK4, VAC14, VAX1, VCAN, VEGFA, VEGFC, VIM, WDR62, WNT3, ZBTB18, ZEB2, ZIC1, ZNF148, ZNF462, ZNRF3, ZSWIM6
